Organism: Danio rerio
Source: Gene Ontology annotations
Aspect: molecular function
Evidence codes: IBA biological aspect of ancestor; IEA electronic annotation

Genes annotated directly (1):
- pgs1 (phosphatidylglycerophosphate synthase 1): enables, IEA; IBA

GO term: CDP-diacylglycerol-glycerol-3-phosphate 3-phosphatidyltransferase activity
Catalysis of the reaction: sn-glycerol 3-phosphate + CDP-diacylglycerol = 3-(3-sn-phosphatidyl)-sn-glycerol 1-phosphate + CMP + H+.
Identifier: GO:0008444
Parent terms: is a CDP-alcohol phosphatidyltransferase activity
